# GO2000641 regulation of early endosome to late endosome transport

Organism: Mus musculus
Source: miEAA, miRWalk GO mature

microRNAs (6):
mmu-miR-340-5p, mmu-miR-136-5p, mmu-miR-181a-5p, mmu-miR-324-3p, mmu-miR-758-3p, mmu-miR-15a-5p
